ZNF687 (zinc finger protein 687)
Homo sapiens, ChEA3 tissue library, cervix

Content: genes co-expressed with the factor in samples of this tissue

Co-expressed genes (300):
ZNF646, TLE3, NECAB3, PRMT2IP, MEPCE, CPSF4, ACTL10, BCAN, MAP3K11, ZBTB48, BRD2, DENND4B, DNAAF8, SPHK2, CYP2T1P, RBM14, VWA5B2, C9orf50, TRIM11, TRMT61A, HCFC1, EGLN2, ZBTB7B, KAZALD1, ARRDC1,
JMJD4, TRAF2, H2AC13, H2BC8, H1-5, CSNK1D, HSD17B1, CTRB2, H2AC12, BCAR1, GRK6, TTC7A, FLAD1, MIB2, ZNF276, H3C7, H4C14, FASTKD4, H4C16, ANKRD9, ZNF335, ARMC7, TMPRSS9, UNC13D, H3C15,
H3C14, H2AC8, H3C10, PLEKHG6, CARS2, H2AC6, ACP4, PNKP, H2AC18, H2AC11, SNAP47, ZC3H3, HDAC7, CA15P1, H3C2, NLE1, POLM, PCNX3, LRRC14, PITPNM1, TRAPPC14, H2AC21, RCE1, ABHD17A, FREY1,
H3C1, SHARPIN, AP5Z1, H4C2, PEX6, H2BC15, CAMTA2, PRSS53, AP5B1, TPRA1, WDR74, MYRF, H2AC20, RNPEPL1, SBNO2, H2BC10, COQ8B, ENPP7, AMBRA1, GRAPL, ARHGEF2, FCSK, HCRTR1, JUNB, NAGS,
GLI4, H4C5, H2BC9, ABTB2, H2BC4, POLL, PSMD8P1, H2AC7, GPR137, H2BC21, CHAC1, TUT1, AGRP, ATP4A, TARBP2, RELT, DNM2, LENEP, CTDSP1, C19orf25, OBSCN-AS1, CDT1, H2BC12, RP11-216N14.5, SPSB2,
TMEM184A, KRABD3, RAI1, IER2, H2BC13, TBL3, TMEM79, CORO7, RP1-34B20.21, MUS81, H2BC5, IGHMBP2, TEX22, BRAT1, MAU2, C20orf144, H4C9, ZNF500, GMPPB, UBALD1, CDC42EP1, RORC, H2AC4, BBC3, H3C8,
H3C13, ENTPD8, BRD1, H1-4, N4BP3, LENG9, CAPN15, DDX11L1, TMEM201, H4C1, MAML1, H2BC11, INTS5, PCIF1, H2AC14, PRRC2A, ACY1, SYNPO, CCDC12, GPD1, FHIP2B, SNX32, DCAF15, CYP2W1, TMEM150A,
HSF1, PPP1R35, RP11-28B23.1, HR, C15orf62, ANAPC2, DHX37, PLD4, ZFPM1, PANK4, BRPF1, LSMEM2, NOL6, ZNF354B, RNF123, TEAD3, SIPA1, FBXW5, TMEM132A, CAPN10, ARHGEF16, NFKB2, CORO1B, YJU2B, TIGD5,
NDOR1, ZMIZ2, E4F1, ZNF8-ERVK3-1, AGFG2, TSKU, TCIRG1, FAAP100, TRAF4, FASTK, H4C11, ZSWIM4, H2AC16, C22orf15, APBA3, TPGS1, PDXK, SLC25A10, ASB6, RP11-429A20.2, ZNF598, JADE2, H2AC17, H3C4, KRT87P,
PLEKHG4, PLEKHH3, MAP3K10, SH2D6, CENPM, CTU2, MGRN1, CSTPP1, SLC1A5, ZNF746, PPP1R10, MAMDC4, CC2D1A, SLC16A3, C8orf82, TAS1R3, PDLIM7, H4C3, TSC2, H2AC15, VAC14, H1-2, H2BC17, WDR24, LRFN4,
HEXIM2, ZNF142, SLC39A13, TYK2, CTC-398G3.1, CYP2F1, CCAR2, H4C8, CASKIN2, USP19, AARS2, DGKZ, RP11-793H13.10, PEX16, PRAP1, EME2, MYL5, CACTIN, TUBB8P1, MED22, THAP7, ATP5MFP1, SOCS3, H2AC25, ABHD8,
FLYWCH1, ARMC5, INTS1, H2BC7, ATG4D, TNS2, KB-226F1.4, SLC49A3, LRRC8E, HPS6, UBE2J2, ZNF213, NT5C, LINGO4, AC104650.1, NDUFA11, PKN3, PIGQ, RXFP4, KMT5C, SH2B1, OVOL3, MXD4, PIM3, POLD1
